# cell migration involved in heart formation (GO:0060974)

Organism: Danio rerio
Source: FishEnrichr library GO Biological Process GeneRIF
Set type: genes linked to the term through PubMed papers that mention both

Genes (9):
- etsrp (ETS1-related protein)
- itga5 (integrin subunit alpha 5)
- npas4b (neuronal PAS domain protein 4b)
- hmmr (hyaluronan mediated motility receptor)
- snai1b (snail family zinc finger 1b)
- fn1a (fibronectin 1a)
- klf2a (KLF transcription factor 2a)
- lrrk2 (leucine-rich repeat kinase 2)
- npas4a (neuronal PAS domain protein 4a)
